# GATA2 (GATA binding protein 2)

Organism: Homo sapiens
Source: ChEA3 tissue library, fibroblast
Content: genes co-expressed with the factor in samples of this tissue

Co-expressed genes (300):
OXTR, ZNF707, SSTR1, AC090154.1, RP11-10G12.2, FANCD2OS, HOXA11, AL132640.1, ID1, MSS51, AC004824.1, AC004824.2, CCDC57, CTB-159G17.3, AC005086.1, AL691477.1, NECTIN4-AS1, MYPN, AC131263.1, AC005086.2, ZNF157, GALNT6, TBX3, TFAP2A, AC069542.1,
AC093826.1, MACIR, AL645728.1, FMN2, DUOX1, PRR23C, AC007347.1, AC073657.1, FRMPD1, AGBL3, WNT5B, RP11-328L11.1, AC009967.3, IGHVII-30-43, VWA8P1, HMGN2P17, RP11-552E4.3, RP11-270M14.1, ELOCP33, AL353898.1, FBXW10, HERC4, TMEM150B, DUSP2, SLIT2,
CTC-281F24.3, MTND4LP1, MTND5P29, SHCBP1L, ORAI2, AC008759.1, ID3, RP11-466F5.3, BRDT, TERB2, RP11-231P20.2, RP11-454F8.2, AC016712.1, DKK1, LL0XNC01-116E7.5, RASL10B, PAFAH2, POTEE, STAP2, ATP5F1EP2, KIRREL3, RP5-1174J21.1, TLE4, RPS2P7, RP1L1,
SOWAHC, SMPD3, CTD-2218G20.1, FRMD1, RP13-580B18.1, AC004953.1, IGHVII-23-1, RP11-941H19.1, EIF5A2, DNMBP, IGHVII-20-3, AL354828.2, CARD14, MSH5, AC107081.1, MT1P3, RPL21P107, AC074019.2, TTLL10, RP3-499B10.3, CDAN1, DIRAS2, PKD2, RP11-302F12.1, LRMDA,
TMEM62, RUBCN, PSMD10P2, CHRNA10, FRMPD3, RPL21P10, MTG2, DMC1, AC019181.3, CTSW, TMEM105, LY6G5B, DENND1A, CABP4, CR1, SREK1, CITED2, MT-CO2, RP11-159H10.1, SLC16A2, SHE, CCDC71L, IKZF3, DCBLD1, AK7,
CH17-60O17.11, IGHVII-44-2D, TSLIG3C, TOR4A, PDILT, FCN1, CD22, RP11-339B9.1, BAAT, CREG2, DUSP7, RP11-852E15.1, AC093142.2, NR2F2, HMGN2, MTCO1P25, L1CAM, RP11-585K6.2, PHF19, PAPSS2, MTCYBP4, SLC35A2, RP11-1085N6.1, CCDC85A, GAPDHP67,
CRYZP1, CRIM1, CAVIN1, POLB, KRTAP9-6, RPS4Y1, UGT2B4, PRSS40A, PRR19, DNAAF1, RP1-130L23.1, MAB21L1, RPL9P3, RPL32P28, ADRA1D, MET, SPHKAP, CTD-2272G21.2, RPSAP52, TSHZ1, INGX, SPACA6, RP5-1158E12.2, RP11-742D12.1, ZNF396,
RP5-1097F14.1, AC096649.1, RPL38P3, STMND1, RP11-275I14.2, AL022237.3, VSIG1, AR, RP11-255I10.1, RP11-311D14.1, GRAMD2B, TBC1D30, RPS18P1, CYP1A2, RPSAP61, LPO, CLVS1, C2orf81, ZNF611, LRTOMT, KIF18B, AL353662.1, TASL, RPL21P122, FAM86DP,
AL365202.1, SNRPFP1, FFAR1, GALNTL5, CYTH4, WFDC8, ZNF283, RPL7P16, PPIAP15, ADAMTS1, COX7CP1, CIMIP5, RPL12P26, SPATA31A7, MBOAT7, LRRC74BNL, YJEFN3, C5AR1, GINS4, DYDC1, RP11-1348G14.1, RFLNB, APOC4, SEC14L4, CRLF2,
FOXC2, SIPA1L3, HOXA10, RP11-404K5.1, PTGR3, MAP3K14, ETF1P2, AC092570.3, TERB1, SULT2A1, TRIM31, NOTO, SLC38A11, PCDHB19P, MTND2P9, NSRP1, DNAH1, EIF1AY, POLR2J3, EZR, RP11-145A3.4, CEACAM22P, ARL11, PLEKHA2, GRHPR,
VAV1, RP5-828K20.1, DYNLT4, TATDN2, AC110926.4, FOSL1, ZC3H12D, ODAPH, RRP12, CGAS, RP11-624J6.2, RP11-200A13.2, AOC1, GAPDHP68, RP11-846F4.6, UPF3A, HOXA13, RPL23AP91, KLRC1, FUS, TIAM2, SH2B3, NEURL1, RP11-586D19.1, VENTXP4,
BRI3BP, RP11-686G8.1, LMNTD1, RP11-386I23.1, MGLL, BCL2L14, BNIP3P28, PRAG1, YWHAQP5, RP11-307A17.2, ZFY, RPSAP20, TCF23, SIM1, TLNRD1, HAP1, CELA2A, RPS24P18, SLC7A1, FPR2, RANGAP1, ARHGAP23, DOCK5, TRNAU1AP, MEFV
